Organism: Mus musculus
Source: Mouse Genome Informatics, Mammalian Phenotype annotations of single-gene genotypes

Genes whose perturbation gives this phenotype (5):
- Bloc1s2 (biogenesis of lysosomal organelles complex-1, subunit 2): Bloc1s2<tm1Wli>/Bloc1s2<tm1Wli> PMID:27719760
- Copb2 (COPI coat complex subunit beta 2): Copb2<em1Rstot>/Copb2<em2Rstot> PMID:29036432
- Gdpd2 (glycerophosphodiester phosphodiesterase domain containing 2): Gdpd2<tm1.1Soc>/Gdpd2<tm1.1Soc> PMID:31932351; Gdpd2<tm1.1Soc>/Y PMID:31932351
- Tuba1a (tubulin, alpha 1A): Tuba1a<em1Rstot>/Tuba1a<em1Rstot> PMID:31386652; Tuba1a<quas>/Tuba1a<quas> PMID:31386652
- Upf3b (UPF3 regulator of nonsense transcripts homolog B (yeast)): Upf3b<Gt(IST14619B5)Tigm>/Y PMID:28948974; Upf3b<Gt(IST14619B5)Tigm>/Upf3b<Gt(IST14619B5)Tigm> PMID:28948974

Phenotype: increased neuronal precursor proliferation
increase in the ability of a neuroblast population to undergo rapid expansion by cell division
Identifier: MP:0020393
Synonyms: elevated neuroblast proliferation; elevated neuronal precursor proliferation; elevated neuronal progenitor proliferation; increased neuroblast proliferation; increased neuronal progenitor proliferation
Parent terms: is a abnormal neuronal precursor proliferation
